U2 snRNP (GO:0005686)
Danio rerio, FishEnrichr library GO Cellular Component 2018

Set type: genes annotated to a Gene Ontology cellular component

Genes (18):
ccdc97, htatsf1, phf5a, sf3a1, sf3a2, sf3b1, sf3b2, sf3b5, sf3b6, snrpa1, snrpb, snrpb2, snrpd1, snrpd2, snrpd3, snrpd3l, snrpe, snrpg
